# ZIC4 (Zic family zinc finger 4)

Organism: Homo sapiens
Source: ChEA3 tissue library, muscle
Content: genes co-expressed with the factor in samples of this tissue

Co-expressed genes (300):
ABCB5 NPM1P14 AC003002.4 AHSP HPGDS SFTPA1 RFESD PMS2P7 HOXA10-HOXA9 C19orf44 SCUBE2 CTD-2554C21.1 CTD-3105H18.16 AC104389.1 ZNF628 GYPB AD000671.6 CCDC134 TUBA5P PMS2P2 KLHL35 DBP NEK8 ARHGAP11B H2BC6
WRAP53 LNP1 RP1-169K13.3 CYB5D2 AC003002.6 UBAP2 AL358852.1 HES7 P2RY12 VSIG8 RTL1 H1-12P SEPTIN7P9 ZBED8 SNHG33 LRRC37A9P RBM14-RBM4 C2CD4B RP5-874C20.8 RP11-701H24.9 CPA5 H2BC15 SETP5 CATIP C19orf81
CEP83 CCAR1 H2BP2 H4C9 RP11-54D18.2 H2BC7 CYP2D7 ZSCAN23 TRO RBMX CLDND2 RANBP1 H2BC18 HEMGN DKC1 MRPL55 ATRIP CCNB3 WBP1 CCDC28A-AS1 UST DLX6 NOP58 AC008686.1 DNAJC17
F9 CTC1 MFSD8 EXOC5P1 TMCC1P1 H3C6 SLU7 RETN TRGV10 BOLA1 RP11-589N15.1 RP11-347H15.2 LONRF2P2 RP1-261G23.4 TMEM107 PCMTD1P7 RP11-342F17.2 AC006427.2 SPAG6 MSGN1 MARK3P3 OR7E148P RP11-511I11.1 DNAI7 GSTA9P
DNAJB5P1 VN2R19P PRSS57 HBZ RP5-1132H15.3 CR1L RP11-1K3.1 SYCP3 RP11-259P6.3 SDR16C5 METTL14 RPS2P45 CTD-2213F21.1 AC010522.1 CAPSL H4C16 SMIM21 RP5-875O13.7 MAGED4 H2AC12 ZNF566 RP11-318A15.7 RPL21 RP11-567M21.3 C12orf57
IP6K2 TRMT10A U91328.2 XXBAC-BPG248L24.12 RP11-834C11.7 FRMPD2B AC018755.18 FRMD7 TMC5 CDPF1 NCF1B HES1 CD80 CTD-2349B8.1 QRICH1 CSKMT FDXACB1 SUGP1 GFRAL GNL3 CDC5L C9 SCGN P2RY13 HPCA
CFAP210 EMX2 BLTP3A SEPTIN7P3 TSGA13 ADGRE3 AGTR2 AC004980.7 RPS3P7 IWS1 GYPA FCGR2A RP11-475E11.9 CHST8 UBTFL11 KCNJ1 PAQR5 AC083899.1 CCDC142 NOP56 GBP1P1 RP11-490K7.4 POP4 POU3F1 C8orf44-SGK3
TTC33 RP11-744K17.8 FOXD4L1 AC007906.1 LRRC36 SLC9B1 PSG11 AP4S1 RP11-301M17.1 RP11-1305N21.3 SLC16A14 MTERF2 CYP2C8 PROCA1 H2BC8 EIF4A2 RP11-729L2.2 GCM1 AGAP14P ANKRD34A SCAND3 POU2F3 TPTE2P5 MAGIX LRRC37A3
CTD-2245F17.3 METTL15 ZC3H11B EPHX3 THAP12P7 MAB21L1 PHOSPHO1 TEFM RBAK-RBAKDN CCNL1 RP11-174O3.3 PANO1 CEP170P1 RPL37AP1 RP11-74C1.2 LRP2BP AC004386.4 RDH5 ZSCAN5A IL23A BPIFB1 KCNMB2 H3C10 CTD-3092A11.1 DDX39B
SMG8 NDUFS7 SOWAHA FUT2BP RYKP1 ADGRF3 PRPF3 ZNF474 FAM110B ARHGEF33 EML6 KLLN GFAP TTPA H2AC25 TRAF6 USP43 ING1 H2BC21 MTCO1P11 SEMA4A KDM4D ARHGEF40 ZNF586 CETN3
S100A12 GSTCD HBE1 ACTRT3 H4C5 SIAH3 TEX56P TEX22 TRIM13 TMUB2 CCDC188 B9D1 ZNF324B NUDT4B NUDT4P2 H2AC17 ZNF2 RHOF C16orf54 NPHP3-ACAD11 TAF1D PPP1R16B PCDHB4 LPAR6 RP11-342F17.1
DNAJB12 SMIM11B HSD17B7P2 H3C13 GDF9 ING4 ZNRD2 DNASE1L2 SKIDA1 NEMP2 TBC1D23 ELMO3 PUS1 ARIH2OS ZNF696 CDC42SE1 ZBED8L LRRIQ3 RP11-211G3.2 SPTA1 PPP4R3B KRT28 CCNK RNF126P1 PGAM1P5
